# STAT2 (signal transducer and activator of transcription 2)

Organism: Homo sapiens
Source: ChEA3 tissue library, prostate
Content: genes co-expressed with the factor in samples of this tissue

Co-expressed genes (300):
ZSWIM8, HDAC7, DCAF5, MICALL2, CAPS, AP1G2, STRA6, SRSF5, OSBPL7, COL4A2, CDK5RAP3, NFATC4, CALCOCO1, UNC13D, PILRB, APOBEC3G, MAPK8IP3, ATG16L2, ENGASE, LENG8, ATG14, FER1L4, SEMA4C, SHFL, MAN2C1,
LPIN3, DOCK6, COL4A1, ZNF248, ENDOV, CCDC9B, NYNRIN, TYK2, PGS1, LOXL1, PXDN, CUEDC1, CYTH1, ARHGAP27, MSMP, PLXNB1, MYO9B, PLXNA3, MUC5B, STAG3L5P, TLE2, LAMB2, RECQL5, RP11-272G22.2, IRF9,
CSAD, COL6A2, ZNF251, TMC4, INAVA, EXOC7, ARAP1, CYTH2, ADCY6, LRP1, ABR, HERC2P2, TEP1, ANOS1, STOML3, WNK4, COL6A1, SMOC1, ARFGAP1, NPIPA1, ZNF496, PAEP, ANO1, DRAXINP1, POFUT2,
MANSC4, SEC31B, DTX3, NCKAP5L, ENTPD6, LLNLR-271C9.1, KRT86, SLC8B1, ULK1, SFSWAP, SGSM2, SUSD6, GDPD5, ZFYVE1, GPR173, DLGAP4, SHANK2, SH2D3A, DENND2A, ACSF2, NSUN5P1, TUBGCP6, GALNT6, MAP3K12, COL5A3,
TSPOAP1, ICOSLG, SPEG, AP5Z1, WASH2P, NUMB, HOXB3, GBA2, MZF1, ABCD4, ZFYVE26, PHKA2, GABBR1, NEIL1, PLAU, ATF6B, STAT6, BHLHE41, KCNN4, PPP1R12C, CDK10, SUGP2, ALOX5AP, PLEKHM1P1, GOLGA8B,
ZNF7, RBM6, CUX1, CEP164, MBD6, TMEM94, ZNF444, MSANTD2, TAF1C, TNS2, GGA3, KRT75, RHBDF1, RGL3, FAM9A, HSF4, RNF207, SEMA3F, PHC1, CYBC1, FCHSD1, WWC3, TCIRG1, FAM193B, FHIP2B,
ZNF266, NADSYN1, CHKB, KHNYN, STK36, KANK2, TP53BP1, SORL1, OBSL1, NUAK1, STX16, TTLL3, CDRT4, TMEM63A, SIN3B, JPH2, SLC26A6, TMUB2, SLC27A1, ABCC3, KRT85, SLC23A2, EPHB6, MAU2, PARP10,
L3MBTL1, GIGYF1, ACIN1, UNK, TSC2, NISCH, CCNL2, SH2B1, ATP9A, PODXL, RGP1, SLC12A9, EML3, ARHGEF1, SGSH, NAGK, IL4R, FLYWCH1, CCDC40, PLEKHH2, LGALS3BP, GSDMB, ZNF469, DENND2B, TNC,
ATG4B, ADAM19, CRAMP1, HELZ2, PML, LUC7L, COL18A1, NXF1, ROS1, VPS39, DENND3, KANSL3, PDLIM7, COL7A1, HERC2P3, BMP1, ACCS, ERBB2, CTB-60B18.15, PLCG1, FCGRT, LTBP3, INPPL1, EP400P1, ZMYM3,
BTN3A1, HEXD, RBM25, DMPK, DGKD, RAPGEF3, MLXIP, PMEPA1, PSEN1, ANXA11, STX1A, SRRM2, ANKRD13D, IGFBP4, BBS1, FIBCD1, TCF25, HOOK2, MARK2P11, ARHGEF40, EVL, PTOV1, PLIN4, IRF3, SNRNP70,
TBC1D17, IGFBP5, C1QTNF1, TNS3, COL1A1, AC060834.2, SLC12A4, WHRN, NPEPL1, HOXB5, ZZEF1, GAK, KRT79, JAK3, ACBD4, ANKZF1, CCDC57, PACS1, CPAMD8, CCDC92, LY6G5B, AGAP6, HGSNAT, NBEAL2, NCOR2,
LMBR1L, TMSB4X, PNKP, CRY2, DKK1, LAMA5, ZBTB4, EZH1, SIPA1L1, SNX33, KATNIP, MYO15B, ELMOD3, DNHD1, CNTNAP3B, AKAP17A, ADAMTS14, RNF213, HERC2P9, EGFL8, GSDMD, MAST2, PKD1P6, FLNA, NTN5
